Organism: Homo sapiens
Source: GenCC gene-disease validity submissions

Genes (2):
- STIM1 (stromal interaction molecule 1): supportive (autosomal dominant, Orphanet) PMID:24591628; strong (autosomal dominant, PanelApp Australia) PMID:31448844
- ORAI1 (ORAI calcium release-activated calcium modulator 1): supportive (autosomal dominant, Orphanet) PMID:24591628

Disease: Stormorken syndrome
Identifier: MONDO:0008497
